GO term: manganese ion transport
Species: Saccharomyces cerevisiae S288C
Database: Gene Ontology annotations
Description: The directed movement of manganese (Mn) ions into, out of or within a cell, or between cells, by means of some agent such as a transporter or pore.
Identifier: GO:0006828
Parent terms: is a transition metal ion transport
Child terms with annotated genes: manganese ion transmembrane transport (8)
Aspect: biological process
Evidence codes: IBA biological aspect of ancestor; IDA direct assay; IMP mutant phenotype

Genes annotated directly (7):
- SMF2 (divalent metal ion transporter SMF2): involved in, IMP PMID:11602606; IBA
- CCC1 (Ccc1p): involved in, IMP PMID:11390404
- SMF3 (putative divalent metal ion transporter SMF3): involved in, IBA
- PHO84 (phosphate transporter PHO84): involved in, IMP PMID:12923174
- PMR1 (Ca(2+)/Mn(2+)-transporting P-type ATPase PMR1): involved in, IDA PMID:10801856; IBA
- HIP1 (histidine permease): involved in, IMP PMID:9790586
- SMF1 (divalent metal ion transporter SMF1): involved in, IMP PMID:8643535; IBA

Further genes annotated to more specific terms (2):
ATX2 GDT1
